# monocyte activation

Organism: Gallus gallus
Source: Gene Ontology annotations
Aspect: biological process
Evidence codes: IEA electronic annotation

The change in morphology and behavior of a monocyte resulting from exposure to a cytokine, chemokine, cellular ligand, or soluble factor.

Genes annotated directly: involved in, IEA (5):
- ADAM10 (ADAM metallopeptidase domain 10)
- ADAM9 (ADAM metallopeptidase domain 9)
- FOXP1 (forkhead box P1)
- HYAL2 (hyaluronidase 2)
- NFKBIZ (NFKB inhibitor zeta)

Identifier: GO:0042117
Parent terms: is a myeloid leukocyte activation
